type 1 diabetes mellitus 10
Homo sapiens, Rat Genome Database disease ontology annotations

A type 1 diabetes mellitus that has material basis in mutation of the IL2RA gene on chromosome 10p15.1.

Identifier: DOID:0110749
Synonyms: IDDM10; insulin-dependent diabetes mellitus 10; T1D10
Parent terms: is a type 1 diabetes mellitus
Evidence codes: EXP inferred from experiment; IAGP association of genotype and phenotype

Genes annotated directly (1):
- IL2RA (interleukin 2 receptor subunit alpha): EXP from CTD; IAGP from ClinVar; IAGP from OMIM; 1 more
